Organism: Rattus norvegicus
Source: Rat Genome Database disease ontology annotations
Evidence codes: ISO sequence orthology

Genes annotated directly (1):
- Cdan1 (codanin 1): ISO from OMIM; ISO PMID:12434312; ISO PMID:15543010; 3 more

Disease: congenital dyserythropoietic anemia type Ia
A congenital dyserythropoietic anemia type I that has material basis in homozygous or compound heterozygous mutation in the CDAN1 gene on chromosome 15q15.2.
Identifier: DOID:0111398
Synonyms: ANEMIA, CONGENITAL DYSERYTHROPOIETIC, TYPE 1A; CDA Ia; CDAN1A; CDAN1-RELATED CONDITION; CDA type Ia
Parent terms: is a autosomal recessive disease; is a congenital dyserythropoietic anemia type I
